Organism: Canis lupus familiaris
Source: Gene Ontology annotations
Aspect: molecular function
Evidence codes: IBA biological aspect of ancestor; IEA electronic annotation; NAS non-traceable author statement

Genes annotated directly (2):
- DUOX1 (dual oxidase 1): enables, NAS PMID:10806195
- NNT (nicotinamide nucleotide transhydrogenase): enables, IBA; IEA

Genes annotated directly: enables, IEA; IBA (5):
A0A5F4C1E3, A0A8I3NWY7, A0A8I3RQM2, DHFR, PGD

Genes annotated directly: enables, IEA (37):
A0A8I3MR17, A0A8I3N5H2, A0A8I3NBV4, A0A8I3P6L0, A0A8I3PZE8, ASPDH, CAT, DPYD, FMO1, FMO2, FMO3, FMO4, FMO5, G6PD, GAPDH, GAPDHS, GLYR1, GSR, H6PD, HIBADH, HMGCR, HSD11B1, HSD17B1, LOC100683724, LOC100688969,
LOC106558049, LOC106558132, LOC106560188, LOC119877479, LOC477441, LOC478994, LOC490346, NDOR1, NOS1, NOS2, NOS3, POR

Further genes annotated to more specific terms (11):
CBR3 DECR1 QDPR LBR A0A8I3PN41 ME3 MTRR TP53I3 CRYZ DUS2 GRHPR

GO term: NADP binding
Binding to nicotinamide-adenine dinucleotide phosphate, a coenzyme involved in many redox and biosynthetic reactions; binding may be to either the oxidized form, NADP+, or the reduced form, NADPH.
Identifier: GO:0050661
Synonyms: nicotinamide adenine dinucleotide phosphate binding
Parent terms: is a adenyl nucleotide binding
Child terms with annotated genes: NADP+ binding (2); NADPH binding (12)
